Gene set: Ketogenesis and ketolysis
Species: Homo sapiens
Database: Harmonizome dataset WikiPathways Pathways 2024
Link: https://www.wikipathways.org/pathways/WP4742.html
Set type: pathway
Association: protein-pathway associations from curated pathways
Measurement: association by literature curation

Genes (8):
- UCP2 (uncoupling protein 2)
- SLC16A1 (solute carrier family 16 member 1)
- BDH1 (3-hydroxybutyrate dehydrogenase 1)
- OXCT1 (3-oxoacid CoA-transferase 1)
- ACAT1 (acetyl-CoA acetyltransferase 1)
- SLC25A20 (solute carrier family 25 member 20)
- SLC2A1 (solute carrier family 2 member 1)
- CPT2 (carnitine palmitoyltransferase 2)
